Pancreatic Adenocarcinoma Metastatic
Homo sapiens, Harmonizome dataset DisGeNET Gene-Disease Associations

Link: https://www.disgenet.org/browser/0/1/0/C0861727
Set type: disease
Association: gene-disease associations curated from genetic association studies
Measurement: genetic association by data aggregation from genome-wide association and other genetic association studies

Genes (27):
- ABCB6 (ATP binding cassette subfamily B member 6 (LAN blood group))
- AKT1 (AKT serine/threonine kinase 1)
- BRCA2 (BRCA2 DNA repair associated)
- C4BPA (complement component 4 binding protein alpha)
- CARD14 (caspase recruitment domain family member 14)
- CD44 (CD44 molecule (IN blood group))
- CDK9 (cyclin dependent kinase 9)
- DIRAS1 (DIRAS family GTPase 1)
- DKK3 (dickkopf Wnt signaling pathway inhibitor 3)
- EGFR (epidermal growth factor receptor)
- GEM (GTP binding protein overexpressed in skeletal muscle)
- GGT1 (gamma-glutamyltransferase 1)
- GGTLC3 (gamma-glutamyltransferase light chain family member 3)
- GUCY2C (guanylate cyclase 2C)
- IGF1 (insulin like growth factor 1)
- KRAS (KRas proto-oncogene, GTPase)
- MAPK8IP2 (mitogen-activated protein kinase 8 interacting protein 2)
- MSLN (mesothelin)
- NTSR1 (neurotensin receptor 1)
- PRDX2 (peroxiredoxin 2)
- PRNP (prion protein (Kanno blood group))
- ROCK1 (Rho associated coiled-coil containing protein kinase 1)
- RPS15 (ribosomal protein S15)
- SPINK1 (serine peptidase inhibitor Kazal type 1)
- TP53 (tumor protein p53)
- TWIST1 (twist family bHLH transcription factor 1)
- UGT8 (UDP glycosyltransferase 8)
